# deoxyribonuclease activity (GO:0004536)

Organism: Caenorhabditis elegans
Source: WormEnrichr library GO Molecular Function AutoRIF
Set type: genes linked to the term through PubMed papers that mention both

Genes (21):
- ape-1 (Apoptotic enhancer 1 protein)
- apn-1 (Apurinic-apyrimidinic endonuclease)
- baf-1 (Barrier-to-autointegration factor 1)
- ced-3 (Cell death protein 3 subunit p17)
- cps-6 (Endonuclease G, mitochondrial)
- crn-1 (Flap endonuclease 1)
- crn-4 (3'-5' exonuclease crn-4)
- crn-6 (Cell death-related nuclease 6)
- crn-7 (Cell-death-related nuclease 7)
- emr-1 (Emerin homolog 1)
- exo-3 (DNA-(apurinic or apyrimidinic site) endonuclease;exodeoxyribonuclease III)
- him-18 (SAP domain-containing protein)
- lem-2 (LEM protein 2)
- lem-3 (Ankyrin repeat and LEM domain-containing protein 1 homolog)
- ndx-4 (Bis(5'-nucleosyl)-tetraphosphatase)
- nth-1 (Endonuclease III homolog)
- nuc-1 (Deoxyribonuclease-2)
- thk-1 (Thymidine kinase)
- unc-54 (Myosin-4)
- wah-1 (Pyr_redox_2 domain-containing protein)
- wrn-1 (ATP-dependent helicase wrn-1)
